# CA4_195, allen brain

Organism: Homo sapiens
Source: Human Reference Atlas ASCT+B tables
Organ: allen brain
References: Siletti, Kimberly et al. 2022. "Transcriptomic diversity of cell types across the adult human brain." bioRxiv. https://doi.org/10.1101/2022.10.12.511898; https://doi.org/10.1101/2022.10.12.511898

Gene markers (4):
COL5A2, HHIP, ITGA4, NPNT

Located in: hippocampal gyrus (formation)
